Compound: PLX5622
Species: Homo sapiens
Database: Probes & Drugs

Targets (8):
- KIT (KIT proto-oncogene, receptor tyrosine kinase): inhibitor; biochemical pActivity 7.0; cellular pActivity 5.34
- KDR (kinase insert domain receptor): biochemical pActivity 5.96
- AURKC (aurora kinase C): biochemical pActivity 6.0
- CYP3A4 (cytochrome P450 family 3 subfamily A member 4): biochemical pActivity 5.3
- FLT3 (fms related receptor tyrosine kinase 3): biochemical pActivity 6.41
- CSF1R (colony stimulating factor 1 receptor): inhibitor; biochemical pActivity 7.8; cellular pActivity 6.96; drug target
- CYP2C9 (cytochrome P450 family 2 subfamily C member 9): biochemical pActivity 5.3
- CYP2C19 (cytochrome P450 family 2 subfamily C member 19): biochemical pActivity 5.3
